Compounds and their targets, DGIdb
Organism: Homo sapiens

TRIDECAN-1-OL: NFE2L2 (DTC)
AZOSEMIDE: NFE2L2 (DTC)
DARGLITAZONE: NFE2L2 (DTC)
SJ000121255: NFE2L2 (DTC)
DINITROPHENYLENE: NFE2L2 (DTC)
PYRIDALYL: NFE2L2 (DTC)
TCMDC-125232: NFE2L2 (DTC)
1,5-DINITRO-NAPHTHALENE: NFE2L2 (DTC)
FLOCTAFENINE: NFE2L2 (DTC)
DEMETON-S-METHYL: NFE2L2 (DTC)
BROMODICHLOROACETIC ACID: NFE2L2 (DTC)
RESMETHRIN: NFE2L2 (DTC)
RONNEL: NFE2L2 (DTC)
TOLPERISONE HYDROCHLORIDE: NFE2L2 (DTC)
SJ000121257: NFE2L2 (DTC)
ANCITABINE HYDROCHLORIDE: NFE2L2 (DTC)
DACTHAL: NFE2L2 (DTC)
DNDI1417472: NFE2L2 (DTC)
1,8-DINITRO-NAPHTHALENE: NFE2L2 (DTC)
DESACETOXYMATRICARIN: NFE2L2 (DTC)
BITERTANOL: NFE2L2 (DTC)
4-PHENYLAZO-PHENYLAMINE: NFE2L2 (DTC)
DICHLORISONE ACETATE: NFE2L2 (DTC)
ISATIN: NFE2L2 (DTC)
TRICYCLAZOLE: NFE2L2 (DTC)
CIS/TRANS-ISOEUGENOL: NFE2L2 (DTC)
MANEB: NFE2L2 (DTC)
AMITRAZ: NFE2L2 (DTC)
SIDURON: NFE2L2 (DTC)
CYMOXANIL: NFE2L2 (DTC)
DNDI1246786: NFE2L2 (DTC)
GNF-PF-4279: NFE2L2 (DTC)
ANDALUSOL: NFE2L2 (DTC)
TRICHLORFON: NFE2L2 (DTC)
GNF-PF-668: NFE2L2 (DTC)
1-NAPHTHOL: NFE2L2 (DTC)
BROMOCHLOROACETIC ACID: NFE2L2 (DTC)
METHOPRENE: NFE2L2 (DTC)
BUPROFEZIN: NFE2L2 (DTC)
ALPHA-ENDOSULFAN: NFE2L2 (DTC)
